# MP:0011108 embryonic lethality during organogenesis, incomplete penetrance

Organism: Mus musculus
Source: Enrichr library MGI Mammalian Phenotype 2017
Set type: genes associated with a phenotype

Genes (233):
Acvr2a, Aff4, Aip, Ambra1, Amn, Amot, Apob, Arid3a, Axin2, Bbs1, Bbs4, Bcl2l11, Bmp4, Bmp8b, Braf, Brca2, Brd1, C1galt1c1, Capns1, Casp8, Ccn1, Cdh5, Cep41, Chd7, Ciapin1,
Cited2, Commd1, Crebbp, Csnk2a1, Dbh, Dicer1, Dll4, Dnm1l, Dnmt3b, Dph1, Dyrk1a, Dzip1, E2f3, Ece1, Egfr, Elavl1, Elf3, Ep300, Epas1, Erbb3, Ercc1, Erf, Etv6, F10, F2,
F2r, F3, F5, Fbn1, Fbxw8, Fgfr1, Flnb, Flrt2, Flrt3, Flt1, Flvcr1, Fn1, Foxc2, Foxi3, Foxp4, Foxq1, G6pdx, Gab1, Gata1, Gcm2, Gjb3, Gli3, Glrx3, Gne, Grhl2,
Grip1, Grk2, Hand1, Hdac2, Heg1, Hes1, Hhex, Hif1a, Hmgcl, Hmgn1, Hopx, Hoxa13, Hsd17b2, Hspg2, Htr2b, Huwe1, Ift38, Ift57, Ift88, Ihh, Impa1, Inpp5e, Rif1, Insm1, Intu,
Itga4, Itga7, Itgav, Itgb1, Itgb8, Itpk1, Jarid2, Jun, Jup, Kat2a, Kdm6a, Kdm8, Kit, Krt8, Lamc1, Lbx1, Lcmt1, Ldha, Lefty1, Letm1, Lhx1, Maf, Map2k1, Gck, Mapk14,
Mb, Mdfi, Mdm4, Mecom, Meis1, Mfn1, Mfn2, Mks1, Mttp, Naca, Ncf4, Ncoa6, Nek7, Nelfb, Nes, Nodal, Nr2c2, Osr1, Parva, Patz1, Pax3, Pcna, Pdgfa, Pdgfra, Pdpn,
Peg3, Phactr4, Phf13, Phox2b, Piezo1, Pik3cb, Pitx1, Pitx2, Plod3, Pon3, Pou2f1, Ppard, Prdm6, Prickle1, Prkci, Prkd1, Pkd1, Pkd2, Ptch1, Pten, Ptk2, Ptprj, Rab23, Rad9b, Raf1, Rbms1,
Rfx3, Rigi, Rlim, Safb, Sall1, Sall4, Scrib, Secisbp2, Sel1l, Shh, Shox2, Sirt1, Slc39a4, Smchd1, Smn1, Socs3, Sos1, Sox7, Sptan1, Srebf1, Ssbp3, Stag1, Sulf2, Supv3l1, Syna,
T, Tbp, Tbx2, Tbx3, Tfpi, Tgfb1, Tgif1, Th, THUMPD3-AS1, Tie1, Tmem14c, Tmsb4x, Tnrc6a, Tra2b, Trim71, Trp53, Trpm6, Tsc2, Ttn, Ubc, Vcan, Vdac1, Vegfa, Vhl, Vps26a,
Wnt11, Wt1, Xpa, Xrcc2, Ywhaq, Zfp36l1, Zfpm1
